X-linked ichthyosis
Homo sapiens, Enrichr library Rare Diseases AutoRIF ARCHS4 Predictions

Set type: genes associated with a disease
Resource: https://amp.pharm.mssm.edu/geneshot/

Genes (200):
A2ML1, ABCA12, ADGRF4, AHNAK2, ALDH3B2, ALDH4A1, ALOX12B, ALOXE3, ALS2CL, ANXA8, ANXA8L1, APOA2, AQP3, ARG1, ASPRV1, BPIFC, C1S, C8A, C8B, CALML3, CALML5, CAPNS2, CASP14, CAST, CDH3,
CDSN, CERS3, CLCA2, CLDN1, CLTB, CNFN, CNOT12, COL17A1, CRCT1, CRYBG2, CSTA, CTC-518B2.8, CWH43, CYP4F22, DEFB4A, DEFB4B, DMKN, DSC1, DSC2, DSC3, DSG1, DSG3, DSP, DUOXA1, EPN3,
ESRP2, EVPL, F2, FAM25A, FGA, FGB, FGL1, FLG2, FMO5, FOXN1, GJB2, GJB3, GJB4, GJB5, GJB6, GPR87, GRHL1, GRHL3, HGD, HMGCS2, HPR, HPX, HR, IFFO2, IL20RB,
IL36G, IL36RN, IRF6, ITPKC, IVL, JUP, KCTD11, KLK10, KLK13, KLK5, KLK7, KLK8, KPLCE, KPRP, KRT1, KRT10, KRT14, KRT16, KRT17, KRT5, KRT6A, KRT6B, KRT6C, KRT75, KRT78,
KRTDAP, LAD1, LCE1A, LCE1B, LCE1C, LCE1E, LCE1F, LCE2A, LCE2B, LCE2C, LCE2D, LCE3D, LCE3E, LCE6A, LGALS7, LGALS7B, LORICRIN, LY6D, LY6G6C, LYPD3, MAB21L4, MAT1A, MBL2, NCCRP1, NDRG1,
NECTIN1, NECTIN4, PAH, PERP, PGLYRP3, PGLYRP4, PI3, PKP1, PKP3, PLA2G2F, PLA2G4E, PLA2G4F, PNLIPRP3, POF1B, POR, PPL, PPP1R13L, PROM2, RAB25, RARG, RHCG, RHOD, RNASE7, RNF39, RP1-20N18.10,
S100A14, S100A16, S100A7, S100A7A, SACK1B, SACK1C, SACK1G, SACK1H, SBSN, SCEL, SDC1, SDR9C7, SERINC2, SERPINA12, SERPINB12, SERPINB13, SERPINB4, SERPINB5, SFN, SLC10A6, SLURP1, SNX33, SOWAHC, SPINK5, SPRR1A,
SPRR1B, SPRR2A, SPRR2B, SPRR2D, SPRR2E, SPRR2F, SPRR2G, SULT2B1, TACSTD2, TGM1, TGM3, TJP2, TMBIM1, TMEM63B, TMEM86A, TMPRSS11D, TMPRSS13, TP63, TRIM29, TSKU, UNC93A, VTN, WFDC12, WFDC5, ZNF750
